Organism: Escherichia coli K-12
Source: Gene Ontology annotations
Aspect: cellular component
Evidence codes: NAS non-traceable author statement

Genes annotated directly (9):
- fliQ (flagellar biosynthesis protein FliQ): located in, NAS PMID:31337100
- fliR (flagellar biosynthesis protein FliR): located in, NAS PMID:31337100
- flhA (flagellar biosynthesis protein FlhA): located in, NAS PMID:31337100
- fliI (flagellar export ATPase FliI): located in, NAS PMID:31337100
- fliH (flagellar biosynthesis protein FliH): located in, NAS PMID:31337100
- fliJ (flagellar biosynthesis protein FliJ): located in, NAS PMID:31337100
- fliP (flagellar biosynthesis protein FliP): located in, NAS PMID:31337100
- flhB (flagellar biosynthesis protein FlhB): located in, NAS PMID:31337100
- fliO (flagellar biosynthesis protein FliO): located in, NAS PMID:31337100

Complexes and other annotated entities (1):
- Flagellar export complex: located in, NAS PMID:31337100

GO term: bacterial-type flagellum secretion apparatus
A part of the bacterial-type flagellum that is located at the cytoplasmic side of the MS ring and composed of six membrane proteins (FlhA, FlhB, FliP, FliQ, FliR, and FliO, or orthologs thereof) and three soluble proteins (FliI, FliH, and FliJ, or orthologs thereof) in the cytoplasm. It is responsible for secretion of flagellar type III protein substrates, including the proteins of the flagellar rod, hook, and filament.
Identifier: GO:0120102
Synonyms: bacterial-type flagellum export apparatus
Parent terms: is a cellular anatomical structure; part of bacterial-type flagellum basal body
